Set: LGR4 human tf ARCHS4 coexpression
Species: Homo sapiens
Database: Enrichr library ARCHS4 TFs Coexp
Set type: genes whose expression correlates most with the named gene across public RNA-seq samples
Resource: http://amp.pharm.mssm.edu/archs4

Genes (299):
A1CF, ABCC2, ABCD3, ABL1, ACACA, ACE2, ACLY, ACOX1, ACSL3, ACSS3, ADGRA3, ADGRG7, ADGRL2, ADH5, AFDN, AHCY, AJUBA, AKR1C3, AKR7A3, ALDH18A1, ALDH3A2, ALPK2, ANO6, APELA, APOB,
APOH, ARFGEF2, ARHGAP42, ARHGEF12, ARHGEF16, ARL5B, ASPH, ASS1, ATP1A1, ATP2A2, ATP8B1, ATRN, B3GALT5, B3GNT3, BAIAP2L1, BCAM, BMP2, BPNT2, C1orf115, C2orf72, C5, CANX, CBS, CCNG1, CDC42BPB,
CDH1, CDH17, CEMIP2, CES2, CGN, CGNL1, CLCA1, CLDN7, CLRN3, CLTC, CMTM4, CNOT1, CNOT12, COL18A1, COL4A5, CP, CPD, CPS1, CTNNA1, CTNNB1, CYP2S1, DAG1, DESI2, DOCK1, DSC2,
DSG2, DSP, ECPAS, EIF4B, EIF4EBP2, EML4, ENTPD5, ENTPD7, EPB41L4B, EPCAM, EPS8L2, EPS8L3, ERBB3, ESRP1, F11R, FABP1, FAT1, FBN2, FERMT2, FGD6, FGFR1, FGFR2, FGFR4, FHIP1A, FLNB,
FOXA3, FRAS1, FREM1, FZD4, FZD7, GALNT1, GATA5, GATA6, GBA3, GJA1, GJB1, GLDC, GLUD1, GNG12, GNPNAT1, GPC3, GRPR, GSR, GUCY2C, GULP1, HACD3, HDLBP, HECTD1, HEPH, HKDC1,
HNF4A, HNF4G, HS2ST1, HSD17B4, HSP90B1, HSPD1, IARS2, ICMT, ID1, IDH1, IGF2BP1, IGF2BP3, IHH, IL22RA1, INAVA, IPO5, IPO7, ISX, ITGAV, ITGB1, ITGB5, ITIH2, JPT2, KCNK5, KIAA1671,
KIRREL1, KLF5, KPNB1, KRT20, KTN1, LAMA1, LAMB1, LAMC1, LAPTM4B, LARP4, LGALS4, LIFR, LIMA1, LIN28A, LMAN1, LRP5, LRP6, LRPPRC, LSR, MAN2A1, MAOA, MAP7, MET, MGAT4B, MISP,
MLEC, MMP15, MTTP, MYH10, MYL4, MYL7, MYO1B, MYO1D, MYO1E, MYO5B, MYOCD, NCKAP1, NEBL, NECTIN3, NEO1, NFE2L1, NHSL3, NOMO1, NR1H4, NR2F6, NUCKS1, NUFIP2, NUP205, PALM2AKAP2, PANK3,
PARD3, PAWR, PCDH1, PCSK9, PCYOX1, PDIA4, PDIA6, PDLIM5, PIK3C2A, PKDCC, PKP2, PLCB3, PLEKHA7, PLN, PLOD2, PLS1, PLS3, PODXL, POF1B, PRKAB2, PRKCI, PRKDC, PRR15L, PRSS8, PTGR1,
PTPN13, PTPRF, PTPRH, PTPRK, QSER1, RAB17, RAD23B, RANBP2, RETSAT, RNF128, ROCK2, RP11-415I12.2, RRAS2, RRBP1, RYK, SC5D, SEC23A, SEC24A, SELENOI, SELENOP, SEMA4G, SEPTIN10, SEPTIN2, SERBP1, SERPINA5,
SERPIND1, SERPINH1, SFRP1, SH3BP4, SH3D19, SHROOM3, SIPA1L2, SLC16A1, SLC22A3, SLC25A13, SLC30A1, SLC38A2, SLC39A14, SLC39A5, SLC39A7, SMAD6, SMARCA1, SMARCC1, SNX33, SOCS6, SPTBN1, SUCLG2, TBX20, TEAD1, TEAD2,
TEAD3, TJP1, TJP2, TM9SF3, TNPO1, TRIM15, TRIM71, TSPAN8, UBFD1, UGDH, UGP2, UGT2A3, UNC13B, USO1, USP9X, VCL, VDAC1, VIL1, WASL, WWC2, XPO1, YAP1, YES1, ZNF664
